Organism: Homo sapiens
Source: Harmonizome dataset MotifMap Predicted Transcription Factor Targets
Set type: transcription factor
Association: target gene-transcription factor associations predicted using known transcription factor binding site motifs
Measurement: association by computational motif search

Genes (48):
- ABCA15P (ATP binding cassette subfamily A member 15, pseudogene)
- ABCC10 (ATP binding cassette subfamily C member 10)
- ADPGK-AS1 (ADPGK antisense RNA 1)
- ALPI (alkaline phosphatase, intestinal)
- AP1G2 (adaptor related protein complex 1 subunit gamma 2)
- ARID4B (AT-rich interaction domain 4B)
- CABYR (calcium binding tyrosine phosphorylation regulated)
- DBP (D-box binding PAR bZIP transcription factor)
- DDX41 (DEAD-box helicase 41)
- EYA4 (EYA transcriptional coactivator and phosphatase 4)
- GGTA1P
- GPR158 (G protein-coupled receptor 158)
- HLA-DMA (major histocompatibility complex, class II, DM alpha)
- HSD17B8 (hydroxysteroid 17-beta dehydrogenase 8)
- IRF2BP1 (interferon regulatory factor 2 binding protein 1)
- ITGB6 (integrin subunit beta 6)
- KDM6A (lysine demethylase 6A)
- L1CAM (L1 cell adhesion molecule)
- MDK (midkine)
- MIR921 (microRNA 921)
- MMP11 (matrix metallopeptidase 11)
- MPI (mannose phosphate isomerase)
- MTCP1 (mature T cell proliferation 1)
- MYF5 (myogenic factor 5)
- MYO1C (myosin IC)
- NAV2 (neuron navigator 2)
- NDE1 (nudE neurodevelopment protein 1)
- NFIX (nuclear factor I X)
- NNAT (neuronatin)
- NOP2 (NOP2 nucleolar protein)
- OPA3 (outer mitochondrial membrane lipid metabolism regulator OPA3)
- PPM1G (protein phosphatase, Mg2+/Mn2+ dependent 1G)
- PRPH (peripherin)
- RARG (retinoic acid receptor gamma)
- RPS3A (ribosomal protein S3A)
- SHMT2 (serine hydroxymethyltransferase 2)
- SLC14A1 (solute carrier family 14 member 1 (Kidd blood group))
- SLC7A6 (solute carrier family 7 member 6)
- SPEN (spen family transcriptional repressor)
- STRIP2 (striatin interacting protein 2)
- TBC1D22A (TBC1 domain family member 22A)
- TMEM125 (transmembrane protein 125)
- TSPAN7 (tetraspanin 7)
- XKR7 (XK related 7)
- XPR1 (xenotropic and polytropic retrovirus receptor 1)
- YPEL3 (yippee like 3)
- ZMYM4 (zinc finger MYM-type containing 4)
- ZNF503-AS2 (ZNF503 antisense RNA 2)

Gene list: TR4
nuclear receptor subfamily 2, group C, member 2. This gene encodes a protein that belongs to the nuclear hormone receptor family. Members of this family act as ligand-activated transcription factors and function in many biological processes such as development, cellular differentiation and homeostasis. The activated receptor/ligand complex is translocated to the nucleus where it binds to hormone response elements of target genes. The protein encoded by this gene plays a role in protecting cells from oxidative stress and damage induced by ionizing radiation. The lack of a similar gene in mouse results in growth retardation, severe spinal curvature, subfertility, premature aging, and prostatic intraepithelial neoplasia (PIN) development. Alternative splicing results in multiple transcript variants encoding different isoforms. [provided by RefSeq, Apr 2014] (NCBI Entrez Gene Database, 7182)
